microRNA set: ZDHHC21
Species: Homo sapiens
Database: miEAA, miRTarBase mature

microRNAs (73):
- hsa-miR-550a-5p
- hsa-miR-367-3p
- hsa-miR-92a-3p
- hsa-miR-3941
- hsa-miR-4662a-5p
- hsa-miR-548w
- hsa-miR-25-3p
- hsa-miR-548ab
- hsa-miR-1178-3p
- hsa-miR-744-3p
- hsa-miR-6832-3p
- hsa-miR-203b-5p
- hsa-miR-888-5p
- hsa-miR-329-3p
- hsa-miR-548bb-5p
- hsa-miR-548i
- hsa-miR-548ad-5p
- hsa-miR-4639-5p
- hsa-miR-6873-3p
- hsa-miR-6885-3p
- hsa-miR-548b-5p
- hsa-miR-603
- hsa-miR-6756-3p
- hsa-miR-548l
- hsa-miR-548aq-5p
- hsa-miR-548av-5p
- hsa-miR-548a-5p
- hsa-miR-548am-5p
- hsa-miR-140-5p
- hsa-miR-6845-3p
- hsa-miR-559
- hsa-miR-548c-5p
- hsa-miR-6782-3p
- hsa-miR-6833-3p
- hsa-miR-548ay-5p
- hsa-miR-363-3p
- hsa-miR-4452
- hsa-miR-8485
- hsa-miR-1271-3p
- hsa-miR-129-5p
- hsa-miR-32-5p
- hsa-miR-548k
- hsa-miR-466
- hsa-miR-4744
- hsa-miR-548ap-5p
- hsa-miR-362-3p
- hsa-miR-3127-3p
- hsa-miR-92b-3p
- hsa-miR-6780b-3p
- hsa-miR-4680-5p
- hsa-miR-548h-5p
- hsa-miR-4539
- hsa-miR-4460
- hsa-miR-548y
- hsa-miR-548ar-5p
- hsa-miR-8063
- hsa-miR-548o-5p
- hsa-miR-548ae-5p
- hsa-miR-548d-5p
- hsa-miR-4672
- hsa-miR-548ak
- hsa-miR-548au-5p
- hsa-miR-548j-5p
- hsa-miR-5571-5p
- hsa-miR-4668-3p
- hsa-miR-6718-5p
- hsa-miR-548as-5p
- hsa-miR-4768-5p
- hsa-miR-550b-2-5p
- hsa-miR-8054
- hsa-miR-562
- hsa-miR-550a-3-5p
- hsa-miR-548c-3p
